inorganic cation import across plasma membrane
Drosophila melanogaster, Gene Ontology annotations

The directed movement of inorganic cations from outside of a cell, across the plasma membrane and into the cytosol.

Identifier: GO:0098659
Synonyms: inorganic cation import into cell
Parent terms: is a inorganic ion import across plasma membrane
Child terms with annotated genes: zinc ion import across plasma membrane (7); calcium ion import across plasma membrane (5); copper ion import across plasma membrane (1); iron ion import across plasma membrane (6); sodium ion import across plasma membrane (2); potassium ion import across plasma membrane (12)
Aspect: biological process
Evidence codes: IBA biological aspect of ancestor

Genes annotated directly (1):
- Mid1 (Mid1): involved in, IBA

Further genes annotated to more specific terms (33):
foi, Irk3, CG5250, Irk2, nrv2, nrv3, Irk1, Fer2LCH, Atpalpha, CG11703, ATP7, Nhe2, CG13078, KaiR1D, Zip71B, Nhe3, CG5157, nrv1, sand, CG13077, CG33310, iav, Zip48C, Zip42C.2, Mco4,
Zip88E, nan, cac, Zip89B, Zip42C.1, JYalpha, Fer1HCH, Ca-alpha1D
